microRNA: mmu-miR-3470b
Species: Mus musculus
Database: DIANA-TarBase v9

Targets supported by HITS-CLIP (199):
Abhd13, Abl1, Acaa1a, Acaa1b, Actr1b, Adnp, Adtrp, Agfg1, Ago3, Ahcyl1, Akr1a1, Ambra1, Ammecr1l, Ankrd26, Ap3m1, Apob, Arhgap1, Arid2, Ark2n, Aspg, Atf7ip, Atp6v1a, Atxn1l, B4galt5, Bltp1,
Bltp3b, Btaf1, Btf3, C3, C8b, Canx, Cap1, Capn1, Cavin2, Ccar1, Cdc42, Cers2, Cited2, Cltc, Copa, Csf1r, Cux1, Cyp4a12a, Dnal1, Dnm1l, Dock6, Dync1h1, Edf1, Efna1, Egr1,
Eif4g1, Ephx2, Fads6, Fam120a, Fam53c, Farp2, Fbrs, Flt4, Fn1, Fos, Fryl, Fus, Gas6, Gdi2, Gigyf1, Glul, Gnai3, Golga5, Hacd3, Hao1, Hars1, Hcfc1, Hebp1, Hectd1, Hectd4,
Hipk3, Hpn, Hs3st3b1, Hsd17b4, Hsf2, Htt, Idh3b, Ilf2, Inhca, Inip, Iqgap2, Itih4, Jak1, Jup, Kbtbd6, Kif1b, Kmt2e, Kng1, Kpnb1, Lats1, Lgalsl, Lss, Man2a1, Map3k13, Map3k3,
Marchf7, Mga, Mier1, Mis18a, Mlec, Mon1b, Mon2, Mpst, Mrs2, Mtarc1, Mug1, Myo1e, Naprt, Narf, Ndufa6, Ndufs3, Nipbl, Nup214, Oat, Ogfr, Paip2b, Pcbp2, Pcca, Pcnx1, Pggt1b,
Pim1, Pip4k2b, Plekha5, Pnrc1, Pold2, Pom121, Ppargc1b, Ppfibp2, Ppp1r13b, Prkca, Prmt7, Prrc2a, Psma4, Psmc1, Psme3, Ptpn12, Pvr, Rab11a, Rab14, Rab1b, Rab33b, Rab7, Rac1, Rcbtb2, Rcc2,
Rcl1, Retreg2, Retsat, Rrbp1, Scamp2, Sco2, Sec24c, Septin4, Serpinc1, Sf1, Sh3bgrl3, Shb, Sirt7, Skil, Slc17a2, Slc25a32, Slc35b4, Slc47a1, Snx27, Socs1, Stard10, Supt5, Taok1, Tars1, Tbc1d22b,
Tef, Tgfbr3, Tiprl, Tle3, Tmed7, Tmem101, Tnpo2, Trappc2l, Trpc4ap, Tut7, Tymp, Ubl7, Ubp1, Ugp2, Uqcrc1, Uqcrc2, Usp8, Wbp1l, Wdr43, Yeats2, Ywhae, Zfp787, Zw10, Zyg11b
